# DMTF1 (cyclin D binding myb like transcription factor 1)

Organism: Homo sapiens
Source: ChEA3 tissue library, lung
Content: genes co-expressed with the factor in samples of this tissue

Co-expressed genes (300):
NKTR, RBM26, OGT, N4BP2L2, FNBP4, CCNT2, OGA, BTAF1, DDX17, MYSM1, RBM25, KMT2C, RNPC3, SENP6, MON2, SRSF11, DOP1A, CHD2, TIA1, BLTP1, ZDHHC17, RBM5, SPG11, SREK1, VPS13C,
SETX, ANKRD36, ZBTB40, KANSL1, AKAP9, C2CD5, BRWD1, CHD9, NPIPB5, TTC14, ATM, LUC7L3, AHSA2P, ANKHD1, HNRNPH1, SF3B1, YTHDC2, PHIP, ABCA5, ZNF248, ASH1L, PHYKPL, BAZ2B, SMG1, UTRN,
NPIPB4, ZNF655, ATG2B, PDE7A, GOLGA8B, UBN2, ATAD2B, RCOR3, NR2C2, HECTD4, ZMYM2, ZNF33A, SON, SCAF11, MTR, TUT4, MLLT10, ZMAT1, HERC1, SETD2, MACF1, HP1BP3, CNTRL, AFF1, UBR2,
ITSN2, MARF1, LNPEP, SMC5, BPTF, ANAPC4, RP11-274B21.1, PCM1, REV1, MDM4, SMG1P1, JMJD1C, RBM6, CCDC14, ZNF292, RC3H1, WSB1, PRDM2, ELK4, ZC3H11A, GOLGA8A, RBM33, USP34, BRAF, FAM13B,
INO80D, HELZ, HEATR5B, TARBP1, ATRX, CFLAR, PARP14, PHC3, NFAT5, PAXBP1, DYRK1A, ZRANB2, WASH5P, PRPF39, VPS13A, ATOSA, ENOSF1, PCNX1, DDX6, XRN1, SRRM2, MYCBP2, PHF3, LRRC37A4P, STAG3L5P,
CPLANE1, RNF213, CENPC, TRANK1, HERC2P9, TXLNGY, SFSWAP, SMAD4, BIRC6, AP000347.2, PATJ, CHD6, CREBZF, DMXL1, RP11-1023L17.1, KRIT1, NAIP, ANKRD12, ARGLU1, ZKSCAN8, SLC25A36, GPRASP1, SMG1P3, SETBP1, ZBTB37,
WDR91, MKLN1, ZNF207, TSC1, KDM5D, RGPD6, RICTOR, ZNF407, INTS6L, CLK1, SOS1, BDP1, VPS13D, EZH1, NBPF12, WDR11, GOLGB1, DICER1, AP000769.1, SLC25A27, ZNF451, ALMS1, ZNF75D, CDK13, KIDINS220,
RNF19A, CASD1, LRRC37A2, RAB11FIP1P1, HERC2P2, PIKFYVE, VPS36, CCDC186, FAM111A, TMEM161B, TENT2, LENG8, POGZ, CEP290, SCAF8, DNAAF9, NBPF19, KDM7A, PSMD10P1, GCC2, PAN2, ATXN1, KAT6B, AKAP11, HECTD2,
TEP1, KANSL1L, ZNF160, PILRB, SPDYE16, CEP350, BCLAF1, SETD5, ARID1B, PTBP2, AFDN, FRYL, GABBR1, UBR3, DST, RUFY3, VPS13B, CH17-472G23.4, RSRP1, ZNF33B, LATS1, MZF1, EVL, NAPEPLD, WNK1,
AKAP13, DNAJB14, ANKRD36B, STARD9, CLASP2, LRIG2, USP9Y, EPC1, CENATAC, MED13L, POLI, ZNF254, ATXN7, RALGAPA2, CCNL2, ATP8A1, PRP4K, GPR52, WDR27, NOD1, TMEM14EP, NCOA2, ZFC3H1, ZNF782, INPP4A,
DGKH, TTC21B, ARHGEF7, PUM2, PLEKHM1P1, TANC1, MYO15B, NPHP3, USP24, SMARCA2, PLEKHH2, NF1, PNISR, DGLUCY, YTHDC1, CICP14, RP11-188C12.2, ZNF514, RAPGEF6, TRIM52, SYNRG, DOCK4, S100PBP, TRMT13, KDM4C,
NSUN5P1, PCMTD2, DENND11, TTLL3, ZNF266, PPP1R12B, OBSCN, ZDHHC21, OFD1, RBL2, RP11-1264N5.1, ZFYVE16, TNRC6C, STAT2, TAS2R30, PPP1R21, ANGEL2, SPIDR, ZBED5, MED13, NPIPB3, JMJD7-PLA2G4B, ZEB2, RASA2, RAPGEF5
